calyx of Held
Gallus gallus, Gene Ontology annotations

The terminal specialization of a calyciferous axon which forms large synapses in the mammalian auditory central nervous system.

Identifier: GO:0044305
Parent terms: is a axon terminus
Aspect: cellular component
Evidence codes: EXP inferred from experiment; IDA direct assay

Genes annotated directly (1):
- CACNA1B (calcium voltage-gated channel subunit alpha1 B): is active in, EXP PMID:7993621; IDA PMID:7993621
